Organism: Caenorhabditis elegans
Source: WormEnrichr
Each entry lists genes associated with a phenotype.

## ray ectopic WBPhenotype:0000495
Genes: sor-1, F29B9.5, nhr-25, uba-2, ubc-9

## distal tip cell development variant WBPhenotype:0001656
Genes: cki-1, nhr-25, wrm-1, lit-1, pop-1, sys-1

## extra distal tip cells WBPhenotype:0001927
Genes: bet-1, cki-1, mys-1, mys-2, nhr-25, cye-1, cdk-2

## SDS sensitive dauer WBPhenotype:0000309
Genes: lgg-2, nhr-85, nhr-41, nhr-25, nhr-23, npr-14, lgg-1

## autophagy reduced WBPhenotype:0002283
Genes: daf-16, rgs-5, lgg-3, bec-1, B0336.7, unc-51, lgg-1, skn-1

## spindle oscillation variant WBPhenotype:0001960
Genes: goa-1, gpa-16, lin-5, gpr-1, gpr-2

## distal germline variant WBPhenotype:0000288
Genes: goa-1, gpa-16, lin-5, gpr-1, gpr-2

## hyperactive WBPhenotype:0000642
Genes: ttr-32, denn-4, ser-3, ser-4, goa-1, tyra-3, R13A5.7, rae-1

## oocyte physiology variant WBPhenotype:0001424
Genes: hlh-29, wnk-1, Y54E10BL.1, hlh-28, mek-2, col-48, mpk-1

## hypoxia hypersensitive WBPhenotype:0001989
Genes: hif-1, hlh-8, cpl-1, aha-1, spe-8, gskl-2, tra-3

## cell stress response variant WBPhenotype:0000142
Genes: rad-54.B, rad-54.L, brc-1, brd-1, wdr-23, rad-51, ubc-9

## cell division slow WBPhenotype:0000363
Genes: ran-3, ran-1, ran-2, ima-2, imb-1, npp-9, abtm-1

## male tail sensory ray development variant WBPhenotype:0000199
Genes: dpy-22, dpy-11, let-19, pop-1, cuti-1

## maternal pronucleus indistinct early emb WBPhenotype:0001161
Genes: K08E5.1, ran-1, vrk-1, klp-18, cin-4, npp-9, top-2

## sperm excess WBPhenotype:0000385
Genes: fbf-2, Y75B12B.11, F45E12.5, fbf-1, R13A5.7, rsp-5, rsp-6

## aldicarb hypersensitive WBPhenotype:0000016
Genes: abts-1, rig-3, gbb-2, gbb-1, gar-2, snf-1, cav-1, itsn-1

## egg retention WBPhenotype:0000545
Genes: bli-3, F53G12.18, duox-2, ftt-2, lin-42

## cell acidification defective WBPhenotype:0001394
Genes: chc-1, vps-39, W03C9.5, ced-1, rab-7, apb-1, rab-5

## excess coelomocytes WBPhenotype:0001913
Genes: wrm-1, lit-1, pop-1, hlh-1, sys-1

## missing distal tip cells WBPhenotype:0001962
Genes: cki-1, lin-17, wrm-1, lit-1, Y48G8AL.15, pop-1, Y65B4BL.6, sys-1

## V lineages variant WBPhenotype:0000827
Genes: bar-1, wrm-1, mab-5, lit-1, pop-1, apr-1

## excess hypodermal cells WBPhenotype:0001643
Genes: mex-6, wrm-1, mex-5, pos-1, mex-3, pop-1, spn-4

## fewer coelomocytes WBPhenotype:0001912
Genes: wrm-1, ceh-34, lit-1, pop-1, sys-1

## extra linker cells WBPhenotype:0002189
Genes: lin-17, wrm-1, Y48G8AL.15, pop-1, Y65B4BL.6

## protein DNA interaction variant WBPhenotype:0001372
Genes: ddl-2, daf-2, wrm-1, sam-4, spg-7, clpp-1, ddl-1

## somatic gonad precursor symmetrical sisters WBPhenotype:0001968
Genes: lin-17, wrm-1, Y48G8AL.15, pop-1, Y65B4BL.6

## excess pharyngeal cells WBPhenotype:0001635
Genes: kin-19, mex-6, wrm-1, mex-5, apr-1

## muscle arm development defective WBPhenotype:0001930
Genes: epi-1, lam-2, lam-1, sem-5, pat-2

## cell cycle timing defective early emb WBPhenotype:0001115
Genes: atl-1, wrn-1, cdc-25.1, cyb-3, chk-1, K06A5.2, cel-1

## cytoplasmic dynamics defective early emb WBPhenotype:0001079
Genes: cdc-25.1, sep-1, emb-8, K06A5.2, pbs-2

## pseudocleavage defective early emb WBPhenotype:0001167
Genes: par-5, cdc-25.1, sep-1, chs-1, cpg-2, cpg-1, K06A5.2, saps-1

## cell proliferation reduced WBPhenotype:0000173
Genes: bed-3, cdc-25.1, pop-1, top-1, let-363

## male ray morphology variant WBPhenotype:0000505
Genes: ykt-6, ten-1, kal-1, dpy-22, dpy-11, ned-8, mab-7, icd-1

## no polar body formation WBPhenotype:0000372
Genes: fbxa-6, ify-1, emb-30, npr-30, cls-2, cmd-1, aspm-1, mat-1

## meiotic spindle defective WBPhenotype:0001868
Genes: hcp-1, hcp-2, unc-116, klp-19, cls-2, cmd-1, aspm-1

## polar body size defective early emb WBPhenotype:0001146
Genes: ani-1, lin-5, cmd-1, pbs-2, aspm-1

## loss of asymmetry AWC WBPhenotype:0001661
Genes: inx-19, tir-1, unc-104, nsy-7, pct-1, nsy-4

## somatic gonad morphology variant WBPhenotype:0000977
Genes: pat-3, ten-1, dpl-1, rsp-6, rsp-2

## unfertilized oocytes laid WBPhenotype:0000357
Genes: elt-1, rsp-3, rsr-1, rsp-4, rsp-5, rsp-6, rsp-1, rsp-2

## gut granules enlarged WBPhenotype:0001919
Genes: cdc-48.1, ufd-1, cdc-48.2, icd-1, pyr-1


Collection: RNAi Phenotypes WormBase 2018
